Organism: Mus musculus
Source: Gene Ontology annotations
Aspect: biological process
Evidence codes: IEA electronic annotation; IMP mutant phenotype; ISO sequence orthology

Genes annotated directly (4):
- Kcnj5 (potassium inwardly-rectifying channel, subfamily J, member 5): involved in, IEA; ISO
- Kcnn2 (potassium intermediate/small conductance calcium-activated channel, subfamily N, member 2): involved in, IMP PMID:19139040
- Kcna5 (potassium voltage-gated channel, shaker-related subfamily, member 5): involved in, IEA; ISO
- Kcnq1 (potassium voltage-gated channel, subfamily Q, member 1): involved in, IEA; ISO

GO term: membrane repolarization during atrial cardiac muscle cell action potential
The process in which ions are transported across a membrane such that the atrial cardiomyocyte membrane potential changes in the direction from the positive membrane potential at the peak of the action potential towards the negative resting potential.
Identifier: GO:0098914
Parent terms: is a membrane repolarization during cardiac muscle cell action potential; is a atrial cardiac muscle cell membrane repolarization; part of atrial cardiac muscle cell action potential
